Organism: Homo sapiens
Source: ChEA3 tissue library, pancreas
Content: genes co-expressed with the factor in samples of this tissue

Co-expressed genes (300):
SIX1 PHLDA1 WDHD1 GART RUMY3 RP11-545J16.1 PRR11 TOP2A DLGAP5 SHCBP1 KIF18A DTL PLK4 TFAP2A DONSON CCNA2 ASPM NUF2 OTX1 RAD51AP1 NCAPG SLCO1B7 SLCO1B3 UHRF1 GNL3LP1
BCAR3 SPIN4 NUSAP1 MYOF RCOR1 DIAPH3 MTHFD1 CDC6 LMNB2 LMNB1 MCM10 SMC4 CDCA2 NCAPD2 EME1 CKAP2 PAICS CDK1 MYC DHFR NDC1 NT5E MCM6 KIF14 PRKCI
GINS1 E2F8 ECT2 ATAD2 KIF11 SNX5 KIF20A GPSM2 CIT RAET1K MASTL PRDM8 CKAP2L HMMR CDCA7L FAM86JP CKAP5 RFWD3 MTBP NEMP2 NEK2 DLX1 FOXM1 CDCA7 NCAPG2
BTN2A3P POLQ CSE1L EZH2 CHEK2 ZNF488 SRPK1 KIF2C CYB5B RUMY1 NSD2 ZNF217 DARS2 ZNF887P BUB1 TTK FANCI SLC38A2 ACOT7 BORA NDC80 SEMA3A DEPDC1 CDC45 AURKA
KIF23 KIF18B DSN1 SMURF2 HASPIN EXO1 SMARCD2 CDCA4 IGF2BP2 MCIDAS DSCC1 TMPO COLGALT1 SASS6 AUNIP BUB1B BZW2 ADSS2 AHCY NEMP1 TCFL5 MSH2 NCAPH BCL2L12 ESCO2
MCM4 ARF6 BLM IL9RP3 RAD51 ANLN CHEK1 EPOP AC243687.1 SAE1 PPAT TRIP13 NUP155 HJURP KMT5A ULBP3 SLC5A3 EREG TICRR C5orf34 KIF20B EFTUD2 RACGAP1 RAD54L ANAPC1
PARPBP RMI2 KNTC1 RP11-551L14.8 STIL G2E3 TRAP1 NUP160 RFC3 MCM7 FAM86C2P MND1 CDC25B ASIC1 THOC3 CALB2 RUVBL2 CGREF1 LBR ICAM5 DNAAF5 SPC24 IGF2BP3 RAD54B UBQLN4
EPHX4 RCC2 HROB ACTBP1 CD109 NFE2L3 RRP1B KIFC1 FANCM CDC25A WDR75 TESMIN SPACDR KAZALD1 CENPI NCAPD3 MOK TROAP PRC1 MELK GMPS TOPBP1 PLBD1 MCM8 CDC25C
PHF19 E2F7 RTTN RDM1 ARHGAP11A CCNB2 UCK2 UBE2C SMC2 HMGA1 BRCA2 DUXAP8 FOXK2 ERCC6L ORC1 ZIC5 ZNF280A ACSF2 GNRH1 SPRY4 SEMA3C INCENP SLC7A5P1 SLC16A1 RYK
NLN ZMYM1 CPOX CASTOR1 NOB1 SHC3 DBF4 RP11-551L14.7 PHB2 TNFRSF10A BRIP1 LTB4R2 AXL FBXO5 KNSTRN MGME1 NACC1 ADORA2B AC083899.3 ATIC PCNA CIP2A C18orf54 LIN9 MRPL30
LBX2 RP11-575G13.2 ZW10 TOP1 CDT1 OSBPL3 RP11-22B23.2 PRMT5 EIF2S2 DDX12P KPNA2 COL6A4P1 MCM3 FIGNL1 CTF1 KIF22 RFC2 RP11-381E24.1 PBK YARS2 MCCC2 SH3TC2 SMS MAD2L1 HNRNPA1P59
RP11-599J14.2 KIF4A CNOT6 KNL1 CCNF TMEM171 DNMT1 DLX4 RUMY4 NUP85 SBK3 MTFR2 ANKRD27 IRS1 SUPT16H NPM1 ULBP2 FASN INTS13 NKX1-2 DEPDC1B KRT8P14 CENPU TSSK5P CDC20P1

Transcription factor: SIX4 (SIX homeobox 4)
